positive regulation of mitotic cell cycle spindle assembly checkpoint
Drosophila melanogaster, Gene Ontology annotations

Any process that increases the rate, frequency, or extent of the mitotic cell cycle spindle assembly checkpoint, a cell cycle checkpoint that delays the metaphase/anaphase transition of a mitotic nuclear division until the spindle is correctly assembled and chromosomes are attached to the spindle.

Identifier: GO:0090267
Parent terms: is a positive regulation of cell cycle process; is a positive regulation of spindle checkpoint; is a regulation of mitotic cell cycle spindle assembly checkpoint
Regulates: positively regulates mitotic spindle assembly checkpoint signaling
Aspect: biological process
Evidence codes: IMP mutant phenotype

Genes annotated directly (1):
- Mgtor (Megator): involved in, IMP PMID:19273613
